Organism: Mus musculus
Source: Gene Ontology annotations
Aspect: biological process
Evidence codes: IMP mutant phenotype

Genes annotated directly (2):
- Wnt7b (WNT family member 7B): acts upstream of or within, IMP (results in development of loop of Henle) PMID:19060336
- Pou3f3 (POU domain, class 3, transcription factor 3): involved in, IMP PMID:12925600

Further genes annotated to more specific terms (4):
Umod, Pkd1, Aqp1, Pkd2

GO term: metanephric loop of Henle development
The process whose specific outcome is the progression of the metanephric loop of Henle over time, from its formation to the mature structure. The metanephric loop of Henle is a metanephric nephron tubule that connects the proximal convoluted tubule to the distal convoluted tubule in the metanephros.
Identifier: GO:0072236
Synonyms: metanephric intermediate tubule development
Parent terms: is a loop of Henle development; is a metanephric nephron tubule development
Child terms with annotated genes: metanephric ascending thin limb development (4); metanephric descending thin limb development (1)
